immunodeficiency with hyper IgM type 3
Danio rerio, Alliance of Genome Resources disease annotations

A hyper IgM syndrome that has material basis in mutation in the TNFRSF5 gene, resulting in type 3 hyper-IgM immunodeficiency that is characterized by an inability of B cells to undergo isotype switching, an inability to mount an antibody-specific immune response, and a lack of germinal center formation.

Identifier: DOID:0060023
Synonyms: CD40 deficiency; CD40-RELATED CONDITION; HIGM3; HIGM3 syndrome; Hyper IgM Immunodeficiency Syndrome Type 3; hyper IgM syndrome 3
Parent terms: is a autosomal recessive disease; is a hyper IgM syndrome; is a combined T cell and B cell immunodeficiency
Evidence codes: IEA electronic annotation

Associated genes (1):
- cd40 (CD40 molecule, TNF receptor superfamily member 5): implicated via orthology, IEA based on CD40 (Hsa)
